Organism: Rattus norvegicus
Source: miEAA, miRWalk GO mature

microRNAs (18):
- rno-miR-1-3p
- rno-miR-34a-5p
- rno-miR-182
- rno-miR-18a-5p
- rno-miR-127-3p
- rno-miR-320-3p
- rno-miR-30d-5p
- rno-miR-206-3p
- rno-miR-494-3p
- rno-miR-214-3p
- rno-miR-30c-5p
- rno-miR-96-5p
- rno-miR-30a-5p
- rno-miR-30b-5p
- rno-miR-146a-5p
- rno-miR-124-3p
- rno-miR-29a-3p
- rno-miR-30e-5p

microRNA set: GO0042127 regulation of cell proliferation
